Golgi to plasma membrane protein transport (GO:0043001)
Caenorhabditis elegans, WormEnrichr library GO Biological Process AutoRIF Predicted zscore

Set type: genes predicted for the term from their co-expression with genes already linked to it

Genes (200):
abts-3, aex-3, apa-2, arcp-1, atgp-1, B0198.3, bam-2, bris-1, bug-1, C03H5.6, C11E4.6, C26D10.6, C29H12.6, C34F6.10, camt-1, ccb-1, cdh-1, cdka-1, cest-19, cfi-1, cha-1, che-12, che-3, cmk-1, cpna-5,
ctbp-1, cutl-26, daf-19, ddr-1, ddr-2, dep-1, dgk-1, dgk-5, dip-2, dmsr-8, dnbp-1, dyn-1, eat-6, egl-10, egl-19, egl-2, egl-30, egl-8, ephx-1, exc-5, exc-7, exp-2, F07C6.4, F10E7.9, F25F8.1,
F28C1.3, F28E10.1, F32B5.7, F54C8.6, F54E4.3, fln-2, fmi-1, fmil-1, frm-3, frpr-19, gar-2, gbb-1, gbb-2, gid-2, glb-25, glc-3, gogo-1, gpa-7, gpb-1, grk-1, H10E21.5, H11E01.3, hda-4, hif-1, hlb-1,
ida-1, ilcr-1, inx-1, jac-1, jip-1, jnk-1, K05F1.6, K09F5.6, kcc-2, kcnl-1, kin-2, kin-29, klc-2, klp-4, lad-2, ldb-1, lev-10, lfi-1, lgc-39, lin-14, lin-2, lin-59, lst-6, madd-2, madd-4,
magi-1, mapk-15, marc-5, max-1, mca-3, mfsd-6, mig-39, mpz-1, nep-21, nkb-1, nlr-1, nrx-1, nsf-1, olrn-1, osm-1, pag-3, par-1, pde-4, pitp-1, pkc-1, plc-1, plx-1, plx-2, prhg-1, ptl-1,
ptp-1, ptp-3, qui-1, R07E4.1, rbc-1, rbf-1, rga-9, rgs-6, rhgf-1, rig-1, rig-3, rimb-1, rpm-1, rpy-1, rrc-1, sad-1, seb-3, shn-1, shw-1, sipa-1, slo-1, slo-2, sma-9, spc-1, sto-2,
syd-1, syg-1, T28D6.4, tax-6, tol-1, tpa-1, trk-1, tub-2, twk-17, twk-2, tyra-3, unc-1, unc-10, unc-104, unc-11, unc-116, unc-13, unc-14, unc-16, unc-18, unc-2, unc-26, unc-33, unc-36, unc-41,
unc-43, unc-44, unc-53, unc-58, unc-7, unc-70, unc-73, unc-79, unc-80, unc-9, vab-1, vps-50, W03G11.4, wdfy-3, Y43F8C.3, Y50D7A.8, Y54G2A.26, Y64G10A.7, Y73F8A.5, zag-1, zfh-2, zfp-1, ZK265.7, ZK287.1, zoo-1
